Organism: Mus musculus
Source: miEAA, miRWalk GO mature

microRNAs (7):
- mmu-miR-106b-5p
- mmu-miR-17-5p
- mmu-miR-20a-5p
- mmu-miR-223-3p
- mmu-miR-24-3p
- mmu-miR-26a-5p
- mmu-miR-27b-3p

microRNA set: GO0003139 secondary heart field specification
